# nuclear envelope

Organism: Aspergillus nidulans FGSC A4
Source: Gene Ontology annotations
Aspect: cellular component
Evidence codes: IBA biological aspect of ancestor; IDA direct assay; IEA electronic annotation; IMP mutant phenotype

The double lipid bilayer that encloses the nucleus, separating its contents from the cytoplasm. It consists of an inner and outer nuclear membrane, with an intermembrane space (20-40 nm wide, also called the perinuclear space) between them. The envelope is supported by the nuclear lamina and contains nuclear pore complexes, which regulate molecular transport.

Genes annotated directly (9):
- ANIA_03864 (protein nxtA): located in, IMP PMID:21880896
- ANIA_02737 (mRNA export factor mexA): located in, IMP PMID:21880896
- ANIA_05011 (putative integral plasma membrane protein): is active in, IEA
- ANIA_07252 (adaptor protein STE50): located in, IDA PMID:22829779
- ANIA_02269 (protein steC): located in, IDA PMID:22829779
- ANIA_05717 (nuclear import receptor PSE1): located in, IMP PMID:21880896
- mpkB (mitogen-activated serine/threonine-protein kinase mpkB): located in, IDA PMID:22829779
- ANIA_00906 (karyopherin beta): located in, IMP PMID:21880896; IEA
- ste7 (protein ste7): located in, IDA PMID:22829779

Genes annotated directly: is active in, IBA (14):
ANIA_00696, ANIA_01365, ANIA_02164, ANIA_04053, ANIA_05632, ANIA_06006, ANIA_06158, ANIA_06689, ANIA_06734, ANIA_07310, ANIA_07731, ANIA_08339, ANIA_09063, snf7

Genes annotated directly: is active in, IBA | located in, IEA (4):
- ANIA_01357 (choline-phosphate cytidylyltransferase)
- ANIA_06591 (importin-alpha export receptor)
- ANIA_06868 (uncharacterized protein)
- ANIA_07182 (protein brr6)

Genes annotated directly: located in, IEA (11):
- ANIA_00260 (DNA primase subunit PRI2)
- ANIA_01190 (protein nup84)
- ANIA_02431 (protein nup49)
- ANIA_03910 (putative sister chromatid separation protein (Src1))
- ANIA_04293 (protein nup133)
- ANIA_04499 (protein nsp1)
- ANIA_05499 (protein mlp1)
- ANIA_07726 (protein sac3)
- has1 (ATP-dependent RNA helicase HAS1)
- nic96 (linker nucleoporin NIC96)
- ntf2

Further genes annotated to more specific terms (37):
- noc4 (ribosome biosynthesis protein NOC4)
- npl4 (nuclear protein localization protein 4)
- ANIA_10112 (nucleoporin)
- ANIA_02511 (spindle checkpoint protein MAD2)
- ANIA_11123 (uncharacterized protein)
- ANIA_00084 (Ran GTPase-binding protein YRB1)
- snf4 (AMP-activated serine/threonine-protein kinase regulatory subunit SNF4)
- nudG (dynein light chain nudG)
- sts1
- dbp5 (ATP-dependent RNA helicase DBP5)
- ANIA_10002 (nuclear pore complex Nup192/Nup205 family protein)
- ANIA_03454 (protein pom152)
- sec13 (GTPase-activating protein SEC13)
- ANIA_02086 (FG-nucleoporin NUP159)
- ANIA_00162 (KilA-N domain-containing protein)
- ANIA_06143 (protein nup82)
- ANIA_05736 (glycosyltransferase family protein)
- ANIA_04992 (phospholipid:diacylglycerol acyltransferase)
- los1
- ANIA_05735 (uncharacterized protein)
- ANIA_10160 (TMEM53 family protein)
- vac8 (protein anchor VAC8)
- ANIA_01334 (putative vacuolar transporter chaperon Vtc1)
- sonA (protein sonA)
- ANIA_05889 (protein seh1)
- ANIA_08817 (putative clock controled protein (Ccg-8))
- ANIA_01064 (protein nup57)
- ANIA_06738 (protein nup170)
- ANIA_09109 (protein nup85)
- ANIA_01157 (protein gle1)
- ANIA_05482 (Ran GTPase)
- ANIA_01771 (putative nuclear membrane fusion protein Kar5)
- ANIA_04417 (protein ndc1)
- ANIA_10754 (ATP-dependent 3'-5' DNA helicase)
- ANIA_00802 (phosphatidate phosphatase PAH1)
- ANIA_01238 (protein nup120)
- ANIA_05627 (protein sonB)

Identifier: GO:0005635
Parent terms: is a organelle envelope; part of nucleus; part of endomembrane system
Child terms with annotated genes: nuclear envelope lumen (1); nuclear pore (32); nuclear membrane (22); microtubule organizing center attachment site (2); nuclear membrane protein complex (1)
